# actin filament bundle assembly

Organism: Arabidopsis thaliana
Source: Gene Ontology annotations
Aspect: biological process
Evidence codes: IBA biological aspect of ancestor; IDA direct assay; IEA electronic annotation; IGI genetic interaction; IMP mutant phenotype

The assembly of actin filament bundles; actin filaments are on the same axis but may be oriented with the same or opposite polarities and may be packed with different levels of tightness.

Genes annotated directly (21):
- ADF5 (actin depolymerizing factor 5): acts upstream of or within, IDA PMID:28123105; IMP PMID:28606871 | involved in, IBA
- ADF9 (actin depolymerizing factor 9): acts upstream of or within, IDA PMID:28123105 | involved in, IBA
- AFH14 (Formin Homology 14): acts upstream of or within, IDA PMID:26996265 | involved in, IBA
- AT1G64500 (Glutaredoxin family protein): acts upstream of or within, IDA PMID:21185188
- AT2G04750 (Actin binding Calponin homology (CH) domain-containing protein): acts upstream of or within, IDA PMID:27261463 | involved in, IEA; IBA
- AT5G48460 (Actin binding Calponin homology (CH) domain-containing protein): acts upstream of or within, IDA PMID:27261463 | involved in, IEA; IBA
- AT5G55400 (Actin binding Calponin homology (CH) domain-containing protein): acts upstream of or within, IDA PMID:27261463 | involved in, IEA; IBA
- FH3 (formin 3): acts upstream of or within, IDA PMID:20023198
- FIM1 (fimbrin 1): involved in, IEA; IBA
- FIM5 (fimbrin-like protein 2): acts upstream of or within, IDA PMID:27261463 | involved in, IEA; IBA
- PLIM2a (GATA type zinc finger transcription factor family protein): acts upstream of or within, IDA PMID:20817848 | involved in, IBA; IEA
- PLIM2b (GATA type zinc finger transcription factor family protein): acts upstream of or within, IDA PMID:20817848 | involved in, IBA; IEA
- PLIM2c (GATA type zinc finger transcription factor family protein): acts upstream of or within, IDA PMID:20817848 | involved in, IBA; IEA
- VAB1 (ATPase, V1 complex, subunit B protein): acts upstream of or within, IDA PMID:22371505 | involved in, IEA
- VAB2 (ATPase, V1 complex, subunit B protein): acts upstream of or within, IDA PMID:22371505 | involved in, IEA
- VAB3 (ATPase, V1 complex, subunit B protein): acts upstream of or within, IDA PMID:22371505 | involved in, IEA
- VLN2 (villin 2): involved in, IGI with VLN3 PMID:22209875; IBA; IEA
- VLN3 (villin 3): acts upstream of or within, IDA PMID:20807878 | involved in, IGI with VLN2 PMID:22209875; IBA; IEA
- WLIM1 (GATA type zinc finger transcription factor family protein): acts upstream of or within, IDA PMID:20817848 | involved in, IBA; IEA
- WLIM2a (GATA type zinc finger transcription factor family protein): acts upstream of or within, IDA PMID:20817848 | involved in, IBA; IEA
- WLIM2b (GATA type zinc finger transcription factor family protein): acts upstream of or within, IDA PMID:20817848 | involved in, IBA; IEA

Identifier: GO:0051017
Parent terms: is a cellular component assembly; is a actin filament bundle organization
